# Open mouth

Organism: Homo sapiens
Source: Human Phenotype Ontology gene annotations

A facial appearance characterized by a permanently or nearly permanently opened mouth.

Genes with this phenotype in their diseases (128):
- VPS13B (vacuolar protein sorting 13 homolog B): Cohen syndrome (OMIM:216550); Cohen syndrome (ORPHA:193, very frequent)
- PDE4D (phosphodiesterase 4D): Acrodysostosis (ORPHA:950, very frequent)
- PPP2R5D (protein phosphatase 2 regulatory subunit B'delta): Houge-Janssens syndrome 1 (OMIM:616355)
- FAM149B1 (family with sequence similarity 149 member B1): Joubert syndrome 36 (OMIM:618763, 1/4)
- CHAMP1 (chromosome alignment maintaining phosphoprotein 1): neurodevelopmental disorder with hypotonia, impaired language, and dysmorphic features (OMIM:616579, 4/5)
- NONO (non-POU domain containing octamer binding): intellectual developmental disorder, X-linked, syndromic 34 (OMIM:300967, 3/3); Macrocephaly-intellectual disability-left ventricular non compaction syndrome (ORPHA:466791, frequent)
- BRAF (B-Raf proto-oncogene, serine/threonine kinase): cardiofaciocutaneous syndrome 1 (OMIM:115150)
- AHI1 (Abelson helper integration site 1): Joubert syndrome 3 (OMIM:608629)
- FOXP1 (forkhead box P1): FOXP1 Syndrome (ORPHA:391372, frequent); intellectual disability-severe speech delay-mild dysmorphism syndrome (OMIM:613670)
- PARS2 (prolyl-tRNA synthetase 2, mitochondrial): developmental and epileptic encephalopathy, 75 (OMIM:618437)
- ZSWIM6 (zinc finger SWIM-type containing 6): neurodevelopmental disorder with movement abnormalities, abnormal gait, and autistic features (OMIM:617865)
- IL1RAPL1 (interleukin 1 receptor accessory protein like 1): intellectual developmental disorder, X-linked 21 (OMIM:300143)
- SCN4A (sodium voltage-gated channel alpha subunit 4): congenital myopathy 22A, classic (OMIM:620351, 1/1)
- PDZD8 (PDZ domain containing 8): intellectual developmental disorder with autism and dysmorphic facies (OMIM:620021, 3/4)
- SLC35A2 (solute carrier family 35 member A2): SLC35A2-congenital disorder of glycosylation (OMIM:300896, 3/3)
- GFM2 (GTP dependent ribosome recycling factor mitochondrial GFM2): Combined oxidative phosphorylation defect type 39 (ORPHA:565624, occasional)
- EXTL3 (exostosin like glycosyltransferase 3): Skeletal dysplasia-T-cell immunodeficiency-developmental delay syndrome (ORPHA:508533, occasional)
- DGCR8 (DGCR8 microprocessor complex subunit): velocardiofacial syndrome (OMIM:192430)
- CCDC88A (coiled-coil and HOOK domain protein 88A): PEHO-like syndrome (OMIM:617507, 3/3)
- ASH1L (ASH1 like histone lysine methyltransferase): intellectual developmental disorder, autosomal dominant 52 (OMIM:617796, 1/1)
- REV3L (REV3 like, DNA directed polymerase zeta catalytic subunit): Moebius syndrome (ORPHA:570, very frequent)
- TUBB4A (tubulin beta 4A class IVa): Primary dystonia, DYT4 type (ORPHA:98805, frequent)
- NEXMIF (neurite extension and migration factor): X-linked intellectual disability, Cantagrel type (OMIM:300912, 2/2)
- RAI1 (retinoic acid induced 1): Smith-Magenis syndrome (ORPHA:819, frequent)
- SLC9A6 (solute carrier family 9 member A6): Christianson syndrome (OMIM:300243, 6/7); Christianson syndrome (ORPHA:85278, frequent)
- PUS7 (pseudouridine synthase 7): intellectual developmental disorder with abnormal behavior, microcephaly, and short stature (OMIM:618342)
- TFE3 (transcription factor binding to IGHM enhancer 3): intellectual developmental disorder, X-linked, syndromic, with pigmentary mosaicism and coarse facies (OMIM:301066, 1/2)
- PLXND1 (plexin D1): Moebius syndrome (ORPHA:570, very frequent)
- MGAT2 (alpha-1,6-mannosyl-glycoprotein 2-beta-N-acetylglucosaminyltransferase): MGAT2-congenital disorder of glycosylation (OMIM:212066); MGAT2-CDG (ORPHA:79329, occasional)
- NGLY1 (N-glycanase 1): congenital disorder of deglycosylation 1 (OMIM:615273, 1/4)
- MAP2K2 (mitogen-activated protein kinase kinase 2): cardiofaciocutaneous syndrome 1 (OMIM:115150)
- DIS3L2 (DIS3 like 3'-5' exoribonuclease 2): Perlman syndrome (ORPHA:2849, very frequent); Perlman syndrome (OMIM:267000)
- HRAS (HRas proto-oncogene, GTPase): large congenital melanocytic nevus (OMIM:137550)
- AP1S2 (adaptor related protein complex 1 subunit sigma 2): X-linked intellectual disability-hypotonia-facial dysmorphism-aggressive behavior syndrome (ORPHA:85329, very frequent)
- RAP1B (RAP1B, member of RAS oncogene family): thrombocytopenia 11 with multiple congenital anomalies and dysmorphic facies (OMIM:620654, 1/5)
- ADAM22 (ADAM metallopeptidase domain 22): developmental and epileptic encephalopathy, 61 (OMIM:617933, 1/1)
- TCF20 (transcription factor 20): developmental delay with variable intellectual impairment and behavioral abnormalities (OMIM:618430)
- ZEB2 (zinc finger E-box binding homeobox 2): Mowat-Wilson syndrome due to a ZEB2 point mutation (ORPHA:261552, frequent); Mowat-Wilson syndrome due to monosomy 2q22 (ORPHA:261537, frequent)
- ESS2 (ess-2 spliceosome associated protein): velocardiofacial syndrome (OMIM:192430)
- MED12 (mediator complex subunit 12): FG syndrome type 1 (ORPHA:93932, occasional); intellectual developmental disorder, X-linked, syndromic, Lujan-Fryns type (OMIM:309520, 3/7)
- ELN (elastin): Williams-Beuren syndrome (OMIM:194050, frequent)
- TMEM237 (transmembrane protein 237): Joubert syndrome 14 (OMIM:614424)
- CCDC174 (coiled-coil domain containing 174): severe hypotonia-psychomotor developmental delay-strabismus-cardiac septal defect syndrome (OMIM:616816)
- ATRX (ATRX chromatin remodeler): intellectual disability-hypotonic facies syndrome, X-linked, 1 (OMIM:309580)
- DST (dystonin): lethal congenital contracture syndrome 12 (OMIM:621511, 1/1); hereditary sensory and autonomic neuropathy type 6 (OMIM:614653, 2/3)
- PIGF (phosphatidylinositol glycan anchor biosynthesis class F): onychodystrophy, osteodystrophy, impaired intellectual development, and seizures syndrome (OMIM:619356, 1/2)
- KCNJ6 (potassium inwardly rectifying channel subfamily J member 6): Keppen-Lubinsky syndrome (ORPHA:435628, very frequent); Keppen-Lubinsky syndrome (OMIM:614098, 1/3)
- KRAS (KRas proto-oncogene, GTPase): cardiofaciocutaneous syndrome 1 (OMIM:115150)
- CACNA1I (calcium voltage-gated channel subunit alpha1 I): neurodevelopmental disorder with speech impairment and with or without seizures (OMIM:620114, 1/6)
- BCAS3 (BCAS3 microtubule associated cell migration factor): Hengel-Maroofian-Schols syndrome (OMIM:619641, 15/15)
- MLXIPL (MLX interacting protein like): Williams-Beuren syndrome (OMIM:194050, frequent)
- MEF2C (myocyte enhancer factor 2C): 5q14.3 microdeletion syndrome (ORPHA:228384, occasional)
- NRAS (NRAS proto-oncogene, GTPase): large congenital melanocytic nevus (OMIM:137550)
- AGO2 (argonaute RISC catalytic component 2): Lessel-Kreienkamp syndrome (OMIM:619149, 9/21)
- PIGT (phosphatidylinositol glycan anchor biosynthesis class T): multiple congenital anomalies-hypotonia-seizures syndrome 3 (OMIM:615398)
- SIN3A (SIN3 transcription regulator family member A): chromosome 15q24 deletion syndrome (OMIM:613406)
- ATP6V1B2 (ATPase H+ transporting V1 subunit B2): DOORS syndrome (ORPHA:79500, frequent)
- TCF4 (transcription factor 4): Pitt-Hopkins syndrome (OMIM:610954)
- PAK3 (p21 (RAC1) activated kinase 3): intellectual developmental disorder, X-linked 30 (OMIM:300558, 4/5)
- NFIX (nuclear factor I X): Marshall-Smith syndrome (ORPHA:561, frequent)
- CLTC (clathrin heavy chain): intellectual developmental disorder, autosomal dominant 56 (OMIM:617854)
- SETBP1 (SET binding protein 1): intellectual developmental disorder, autosomal dominant 29 (OMIM:616078, 1/6)
- GBA1 (glucosylceramidase beta 1): Gaucher disease perinatal lethal (OMIM:608013)
- PRKAR1A (protein kinase cAMP-dependent type I regulatory subunit alpha): Acrodysostosis (ORPHA:950, very frequent)
- ASXL3 (ASXL transcriptional regulator 3): Bainbridge-Ropers syndrome (ORPHA:352577, occasional)
- TBX1 (T-box transcription factor 1): velocardiofacial syndrome (OMIM:192430)
- RTL1 (retrotransposon Gag like 1): Kagami-Ogata syndrome due to maternal 14q32.2 microdeletion (ORPHA:254528, occasional)
- OCRL (OCRL inositol polyphosphate-5-phosphatase): Oculocerebrorenal syndrome of Lowe (ORPHA:534, occasional)
- CTCF (CCCTC-binding factor): CTCF-related neurodevelopmental disorder (OMIM:615502, 1/46)
- CSNK2B (casein kinase 2 beta): Poirier-Bienvenu neurodevelopmental syndrome (OMIM:618732, 1/2)
- DHX30 (DExH-box helicase 30): neurodevelopmental disorder with severe motor impairment and absent language (OMIM:617804, 1/12)
- SOX5 (SRY-box transcription factor 5): Lamb-Shaffer syndrome (OMIM:616803)
- STRADA (STE20 related adaptor alpha): Polyhydramnios-megalencephaly-symptomatic epilepsy syndrome (ORPHA:500533, occasional); polyhydramnios, megalencephaly, and symptomatic epilepsy (OMIM:611087)
- HNRNPK (heterogeneous nuclear ribonucleoprotein K): Neurodevelopmental disorder-craniofacial dysmorphism-cardiac defect-skeletal anomalies syndrome due to a point mutation (ORPHA:453504, frequent); Au-Kline syndrome (OMIM:616580, 1/2); Neurodevelopmental disorder-craniofacial dysmorphism-cardiac defect-skeletal anomalies syndrome due to 9q21.3 microdeletion (ORPHA:352665, frequent)
- INPP4A (inositol polyphosphate-4-phosphatase type I A): neurodevelopmental disorder with growth impairment, quadriparesis, and poor or absent speech (OMIM:621354, 6/6)
- GRIA3 (glutamate ionotropic receptor AMPA type subunit 3): X-linked intellectual disability due to GRIA3 mutations (ORPHA:364028, occasional)
- MTOR (mechanistic target of rapamycin kinase): Macrocephaly-intellectual disability-neurodevelopmental disorder-small thorax syndrome (ORPHA:457485, occasional); macrocephaly-intellectual disability-neurodevelopmental disorder-small thorax syndrome (OMIM:616638, 4/4)
- WDR83OS (WD repeat domain 83 opposite strand): neurodevelopmental disorder with variable familial hypercholanemia (OMIM:621016, 8/12)
- DLK1 (delta like non-canonical Notch ligand 1): Kagami-Ogata syndrome due to maternal 14q32.2 microdeletion (ORPHA:254528, occasional)
- RNU4-2 (RNA, U4 small nuclear 2): neurodevelopmental disorder with hypotonia, brain anomalies, distinctive facies, and absent language (OMIM:620851, 13/20)
- DGCR2 (DiGeorge syndrome critical region gene 2): velocardiofacial syndrome (OMIM:192430)
- MAGEL2 (MAGE family member L2): Schaaf-Yang syndrome (OMIM:615547)
- H4C5 (H4 clustered histone 5): Tessadori-Van Haaften neurodevelopmental syndrome 3 (OMIM:619950, 1/17)
- RPS6KA3 (ribosomal protein S6 kinase A3): Coffin-Lowry syndrome (OMIM:303600); Coffin-Lowry syndrome (ORPHA:192, very frequent)
- NKAP (NFKB activating protein): intellectual developmental disorder, X-linked, syndromic, Hackmann-Di Donato type (OMIM:301039, 7/10)
- DPYD (dihydropyrimidine dehydrogenase): Dihydropyrimidine dehydrogenase deficiency (ORPHA:1675, occasional)
- DENND5A (DENN domain containing 5A): developmental and epileptic encephalopathy, 49 (OMIM:617281, 3/3)
- LAMA2 (laminin subunit alpha 2): Laminin subunit alpha 2-related congenital muscular dystrophy (ORPHA:258, occasional)
- POLRMT (RNA polymerase mitochondrial): combined oxidative phosphorylation deficiency 55 (OMIM:619743, 1/8)
- TBC1D24 (TBC1 domain family member 24): DOORS syndrome (OMIM:220500, 12/17); DOORS syndrome (ORPHA:79500, frequent)
- RNU2-2 (RNA, U2 small nuclear 2): developmental and epileptic encephalopathy 119 (OMIM:621304, 6/6)
- CRELD1 (CRELD disulfide isomerase 1): Jeffries-Lakhani neurodevelopmental syndrome (OMIM:620771, 4/18)
- POGZ (pogo transposable element derived with ZNF domain): White-Sutton syndrome (ORPHA:468678, occasional); intellectual disability-microcephaly-strabismus-behavioral abnormalities syndrome (OMIM:616364, 13/20)
- OGT (O-linked N-acetylglucosamine (GlcNAc) transferase): intellectual developmental disorder, X-linked 106 (OMIM:300997, 2/3)
- MED12L (mediator complex subunit 12L): Nizon-Isidor syndrome (OMIM:618872, 1/7)
- AKT1 (AKT serine/threonine kinase 1): Proteus syndrome (ORPHA:744, occasional); Proteus syndrome (OMIM:176920)
- PIGN (phosphatidylinositol glycan anchor biosynthesis class N): multiple congenital anomalies-hypotonia-seizures syndrome 1 (OMIM:614080)
- MED13L (mediator complex subunit 13L): Developmental delay-facial dysmorphism syndrome due to MED13L deficiency (ORPHA:369891, frequent); cardiac anomalies - developmental delay - facial dysmorphism syndrome (OMIM:616789)
- EIF2S3 (eukaryotic translation initiation factor 2 subunit gamma): MEHMO syndrome (OMIM:300148)
- RPS23 (ribosomal protein S23): brachycephaly, trichomegaly, and developmental delay (OMIM:617412, 1/2)
- TET3 (tet methylcytosine dioxygenase 3): Beck-Fahrner syndrome (OMIM:618798, 4/8)
- PURA (purine rich element binding protein A): PURA-related severe neonatal hypotonia-seizures-encephalopathy syndrome due to a point mutation (OMIM:616158)
- DGCR6 (DiGeorge syndrome critical region gene 6): velocardiofacial syndrome (OMIM:192430)
- ECEL1 (endothelin converting enzyme like 1): distal arthrogryposis type 5D (OMIM:615065, 5/10)
- SLC6A8 (solute carrier family 6 member 8): X-linked creatine transporter deficiency (ORPHA:52503, frequent)
- GCSH (glycine cleavage system protein H): multiple mitochondrial dysfunctions syndrome 7 (OMIM:620423, 1/1)
- KANSL1 (KAT8 regulatory NSL complex subunit 1): Koolen-de Vries syndrome (OMIM:610443)
- PPP2R1A (protein phosphatase 2 scaffold subunit Aalpha): Houge-Janssens syndrome 2 (OMIM:616362); Houge-Janssens syndrome type 2 (ORPHA:457284, frequent)
- PIGL (phosphatidylinositol glycan anchor biosynthesis class L): CHIME syndrome (OMIM:280000, 1/2)
- POMT2 (protein O-mannosyltransferase 2): muscular dystrophy-dystroglycanopathy (congenital with impaired intellectual development), type B, 2 (OMIM:613156)
- ZNHIT3 (zinc finger HIT-type containing 3): PEHO syndrome (ORPHA:2836, very frequent); PEHO syndrome (OMIM:260565)
- CHD8 (chromodomain helicase DNA binding protein 8): intellectual developmental disorder with autism and macrocephaly (OMIM:615032, 1/1)
- KCNK9 (potassium two pore domain channel subfamily K member 9): Birk-Barel syndrome (ORPHA:166108, frequent)
- KDM2B (lysine demethylase 2B): neurodevelopmental disorder with congenital cardiac defects and variable renal and ocular abnormalities (OMIM:621474, 1/8)
- SOX11 (SRY-box transcription factor 11): intellectual developmental disorder with microcephaly and with or without ocular malformations or hypogonadotropic hypogonadism (OMIM:615866, 1/2)
- ATN1 (atrophin 1): congenital hypotonia, epilepsy, developmental delay, and digital anomalies (OMIM:618494)
- MEG3 (maternally expressed 3): Kagami-Ogata syndrome due to maternal 14q32.2 microdeletion (ORPHA:254528, occasional)
- H3-3A (H3.3 histone A): Bryant-Li-Bhoj neurodevelopmental syndrome 1 (OMIM:619720, 2/33)
- ANKLE2 (ankyrin repeat and LEM domain containing 2): microcephaly 16, primary, autosomal recessive (OMIM:616681, 1/2)
- MBD5 (methyl-CpG binding domain protein 5): 2q23.1 microdeletion syndrome (ORPHA:228402, frequent); intellectual developmental disorder, autosomal dominant 1 (OMIM:156200)
- HOXB1 (homeobox B1): facial paresis, hereditary congenital, 3 (OMIM:614744, 2/2)
- KCNH1 (potassium voltage-gated channel subfamily H member 1): Temple-Baraitser syndrome (ORPHA:420561, occasional)
- KIF7 (kinesin family member 7): acrocallosal syndrome (OMIM:200990, 9/59)
- TBCK (TBC1 domain containing kinase): hypotonia, infantile, with psychomotor retardation and characteristic facies 3 (OMIM:616900, 4/16)
- MAP2K1 (mitogen-activated protein kinase kinase 1): cardiofaciocutaneous syndrome 1 (OMIM:115150)
- UNC80 (unc-80 subunit of NALCN channel complex): hypotonia, infantile, with psychomotor retardation and characteristic facies 2 (OMIM:616801)
- RBSN (rabenosyn, RAB effector): Kariminejad neurodevelopmental syndrome (OMIM:620937, 1/3)
- RAC1 (Rac family small GTPase 1): intellectual developmental disorder, autosomal dominant 48 (OMIM:617751); Microcephaly-corpus callosum and cerebellar vermis hypoplasia-facial dysmorphism-intellectual disability syndrome (ORPHA:500159, occasional)

Further genes annotated to more specific terms (2):
INPP5E, SNRPN

Identifier: HP:0000194
Synonyms: Gaped jawed appearance; Gaped mouthed appearance; Slack jawed appearance
Parent terms: is a Abnormality of mouth shape
Child terms with annotated genes: Triangular-shaped open mouth (3)
